MP_ABNORMAL_CUTANEOUS_SUBCUTANEOUS_MECHANORECEPTOR_MORPHOLOGY
Mus musculus, MSigDB 2026.2.Mm, Mammalian Phenotype Ontology

any structural anomaly of the neuronal receptors that respond to mechanical pressure or distortion in the skin

Exact source: MP:0000973

Members (5):
Camk2a, Etv1, Etv4, Ntf3, Ntrk2
